Organism: Candida albicans SC5314
Source: Gene Ontology annotations
Aspect: cellular component
Evidence codes: IBA biological aspect of ancestor; IEA electronic annotation

Genes annotated directly (1):
- VMA10 (H(+)-transporting V1 sector ATPase subunit G): part of, IEA

Genes annotated directly: part of, IBA (4):
- STV1 (Stv1p)
- VMA6
- VMA8 (H(+)-transporting V1 sector ATPase subunit D)
- VPH1 (H(+)-transporting V0 sector ATPase subunit a)

Further genes annotated to more specific terms (4):
CAALFM_C110750CA, VMA13, VMA2, VMA5

GO term: vacuolar proton-transporting V-type ATPase complex
A proton-transporting two-sector ATPase complex found in the vacuolar membrane, where it acts as a proton pump to mediate acidification of the vacuolar lumen.
Identifier: GO:0016471
Synonyms: vacuolar hydrogen-translocating V-type ATPase complex
Parent terms: is a proton-transporting V-type ATPase complex; part of vacuolar membrane
Child terms with annotated genes: vacuolar proton-transporting V-type ATPase, V0 domain (2); vacuolar proton-transporting V-type ATPase, V1 domain (4)
